# MDA-MB-361

Organism: Homo sapiens
Source: Enrichr library DepMap WG CRISPR Screens Sanger CellLines 2019
Set type: genes whose CRISPR knockout reduces the fitness of a cancer cell line
Resource: https://depmap.org/

Genes (507):
ABHD15, ACACA, ACIN1, ACTB, ADGRG4, AK4, AKAP3, AKT1, AKTIP, ANGPTL3, ANLN, AP1S2, ARHGAP11B, ARHGEF5, ARID4B, ARPC3, ATF2, ATG3, ATP5F1B, ATP5MGL, ATP5PF, AVPR1A, AZIN1, BAMBI, BAP1,
BCAP29, BDP1, BIRC2, BIRC6, BMF, BORCS5, BPTF, BRAP, BRAT1, BRD8, BRPF1, BTAF1, BTBD6, BUD13, C19orf48P, C1QBP, C2orf76, CADM4, CAPZA2, CASC3, CBLL1, CBX3, CCDC107, CCDC174, CCDC38,
CCDC86, CCNE2, CD300C, CDC25A, CDCA3, CDCA5, CDK2, CDK4, CELSR2, CENATAC, CENPT, CEP104, CEP192, CEP295, CEP350, CEP55, CEP85, CERT1, CETN3, CHCHD1, CHD1, CHD4, CHD8, CHIC2, CHORDC1,
CHTOP, CIMIP1, CITED2, CKS2, CNOT6L, CNOT9, COA5, COP1, COX16, COX5B, COX6B1, COX7C, COX8A, COXFA4, CREBZF, CRLS1, CSK, CWC25, CYCS, CYFIP1, DBNDD1, DCTN4, DDX11, DDX3X, DDX42,
DEFB125, DNAJA1, DNAJB4, DNAJC19, DNAJC9, DNMT1, DNTTIP1, DRD5, DROSHA, E2F6, E4F1, EIF2B1, EIF4G2, EIF4H, ELOF1, ENTPD7, EP400, EPC1, ERBB2, ERBB3, ERGIC2, ERN1, ESR1, EXTL2, FAM204A,
FAM91A1, FAR2, FBXL6, FBXW7, FCER1A, FERMT2, FLCN, FLII, FNBP4, FOXA1, FOXK1, FOXM1, FRG2B, FTSJ3, GABARAP, GABPB1, GADD45GIP1, GAREM1, GATA3, GIGYF2, GIN1, GLE1, GLUL, GPX4, GRHL2,
GSE1, GSTA5, GTF2H5, GTF2IRD2, GTF2IRD2B, GTF3C4, GYPE, H2AC12, H2AC19, H2AC7, H2AX, H2BC14, H2BC5, H3-3B, H4C11, HAPSTR1, HBS1L, HEATR3, HGS, HMGB3, HNRNPA1, HSF1, HSP90B1, HSPE1-MOB4, HUS1,
HUWE1, IDI1, IER5, ING3, INTS10, INTS12, INTS15, INTS5, IPO7, IQCB1, ISCA1, ISY1-RAB43, ISYNA1, ITGB5, JADE3, JMJD6, KANSL1, KAT5, KAT7, KCNJ9, KCTD10, KDM2A, KDM5B, KDM5C, KEAP1,
KIFBP, KMT2D, KRAS, KRT31, KRT8, KRT86, KRTAP9-2, KTI12, LAMTOR2, LAMTOR5, LCE3D, LCE5A, LDB1, LENG1, LENG8, LGALS9, LGALS9C, LGI1, LHFPL4, LIAS, LILRA4, LIN54, LMO4, LMX1B, LRPPRC,
LRRC37A3, LY75-CD302, MAD2L1BP, MAEA, MAFG, MAGED4, MAGED4B, MAGOHB, MAU2, MBTPS2, MCL1, MCPH1, MEAF6, MED12, MED19, MED26, MED29, METTL23, MIB1, MICOS10, MIEN1, MIXL1, MLST8, MOB4, MRGBP,
MRPL17, MRPL32, MRPL35, MRPL4, MRPL45, MRPL55, MRPL57, MRPS18A, MSTO1, MTPAP, MTRF1, NAA38, NASP, NBAS, NCK1, NCKAP1, NDC1, NDUFA1, NDUFA11, NDUFA5, NDUFA6, NDUFA8, NDUFB10, NDUFB4, NDUFB7,
NDUFC2, NDUFS1, NDUFS5, NDUFS7, NEFM, NELFA, NFE2L1, NFE2L3, NFRKB, NFYA, NGRN, NIPBL, NME2, NMNAT1, NMS, NOP9, NOTCH2NLA, NPHP3, NPL, NRAS, NT5C3A, NUMA1, NUP58, NXF1, OGDH,
OTUB1, OTUD4, OXA1L, PAF1, PALS2, PCDHA3, PDCL2, PDE1A, PELO, PGAM1, PHF20, PIGY, PIK3CA, PIM1, PLA2G10, PLEKHM1, PNISR, PNMT, POLR3D, POLR3G, POLRMT, PPA2, PPAN-P2RY11, PPIL1, PPP1CA,
PPP1R15B, PPP2CA, PPP2R3C, PPP3R1, PPP4R3A, PRCC, PRDX4, PRP4K, PRR12, PSMC5, PSMD8, PTMA, QRICH1, QSOX1, RAB10, RAB1B, RABL3, RAD23B, RANBP2, RANBP9, RBM10, RBM12, RBM33, RBM48, RCHY1,
RDM1, RER1, RFC1, RGL4, RGPD2, RGS13, RICTOR, RILPL1, RNF24, RNF4, RNF8, ROMO1, RPAIN, RPGRIP1L, RRAGA, RRH, RSPH9, RUMY4, SAMD4B, SAP130, SART1, SASS6, SCAF1, SCAND1, SCAP,
SCARF1, SCNM1, SEC16A, SEC62, SEL1L, SEPHS1, SERBP1, SETD2, SFSWAP, SGF29, SIGMAR1, SIX1, SLC25A31, SLC25A5, SLC38A2, SLC39A10, SLC6A8, SMG7, SMG8, SNAPIN, SNRPA, SPATA4, SPDEF, SPECC1L, SPIN2A,
SPMIP10, SRP14, SRP72, SRSF6, SSBP1, STAM, STIL, STX4, STXBP3, SUMO2, SUPT4H1, SUZ12, SYVN1, TACC1, TACC3, TADA2A, TADA3, TAF13, TAF1D, TALDO1, TARS2, TBC1D22B, TBC1D7, TBCC, TBX3,
TCEAL3, TCEAL7, TCERG1, TFAM, TFAP2B, TGIF1, TIAM1, TIMCC, TIMM23, TIMMDC1, TIPARP, TLK2, TMEM167A, TOR1AIP2, TRA2B, TRIM14, TRIM28, TRIM37, TRIM48, TRIM6, TTC9C, TTF1, TUBB4B, TUBB8, TYMS,
UBA6, UBE2H, UBE2Z, UGT1A9, UQCRH, UQCRQ, USE1, USF2, USP12, USP32, USP36, USP7, USP8, UVRAG, VCPIP1, VCX2, VHL, VPS13D, VPS16, VPS37A, VPS53, VTI1B, VTN, WAC, WAPL,
WASL, WDR26, WDR46, WDR83, WFDC9, WNK1, WSB2, XAGE3, XRN1, YEATS4, YIPF3, YME1L1, YPEL5, YWHAZ, YY1, ZBTB2, ZC3H13, ZC3H18, ZFAT, ZMAT2, ZMAT5, ZMYND8, ZNF217, ZNF471, ZNF510,
ZNF57, ZNF593, ZNF771, ZNF83, ZNF98, ZRANB1, ZRANB2
